Organism: Drosophila melanogaster
Source: FlyBase gene groups

Members (6):
CG7365, sws, CG5412, CG15111, CG11029, Apt1

Gene group: Lysophospholipases (LPL)
Identifier: FBgg0001379
Parent terms: subgroup of Carboxylic ester hydrolases (CEBH)
